negative regulation of muscle cell apoptotic process
Sus scrofa, Gene Ontology annotations

Any process that decreases the rate or frequency of muscle cell apoptotic process, a form of programmed cell death induced by external or internal signals that trigger the activity of proteolytic caspases whose actions dismantle a muscle cell and result in its death.

Identifier: GO:0010656
Parent terms: is a regulation of muscle cell apoptotic process; is a negative regulation of apoptotic process
Regulates: negatively regulates muscle cell apoptotic process
Child terms with annotated genes: negative regulation of striated muscle cell apoptotic process (10); negative regulation of smooth muscle cell apoptotic process (9)
Aspect: biological process
Evidence codes: IEA electronic annotation

Genes annotated directly (1):
- ALOX12 (arachidonate 12-lipoxygenase, 12S type): involved in, IEA

Further genes annotated to more specific terms (19):
ADRB2 APOH ATP5IF1 BAG3 DIPK2A DNMT1 ESR1 GATA4 GPR35 GRIA4 HAND2 IGF1 LRP6 LYPD3 MDK NKX2-5 NUPR1 PPP1R10 STUB1
